ZNF878 (zinc finger protein 878)
Homo sapiens, ChEA3 tissue library, urinary

Content: genes co-expressed with the factor in samples of this tissue

Co-expressed genes (300):
CRIP3, RP11-417L14.1, TUBB1P1, ZFYVE9P1, SHISAL2B, AC022182.2, RHOT1P3, HNRNPA1P8, NEDD8-MDP1, RP11-341D18.6, NECAP1P1, CTA-242H14.1, VTI1BP3, RP11-334L9.1, AC002056.3, RP11-76H14.5, HNRNPA3P16, RBMXP4, RPL17P46, BRAFP1, RP11-759L5.2, ISCA2P1, HPCA, RP11-39C10.1, HSPD1P3,
RP11-241F15.9, AC004854.5, PAX4, HSP90AB6P, HSP90AA6P, DNAJA1P3, HSPD1P2, RP11-641A6.5, TUBB8, RP6-218J18.2, PABPC1L2B, AFG3L2P1, CYCSP42, RP11-795H16.2, RP11-59O2.1, AC104131.1, CTD-2102P23.1, ACTBP2, RP11-60C6.8, HSP90B2P, HNRNPUP1, DYNLL1P3, COPS5P1, NIFKP6, EEF1B2P2,
PROS2P, ABCD1P5, RP11-676M6.1, RP11-92C4.4, GS1-388B5.1, PTPN2P2, AC018442.1, RP11-214N15.5, RP11-488L18.1, IGBP1P3, VDAC1P11, DNAJA1P5, WASF4P, EIF2S2P3, TMED10P1, VWA8P1, RIOK3P1, LETM1P2, EIF4A1P10, RP13-347D8.1, HNRNPH1P2, IMMTP1, RP11-42O15.2, TUBB4BP7, RP13-75G22.1,
CTNNA1P1, SUB1P1, HNRNPH1P3, PA2G4P2, RP11-574M7.2, EEF1B2P6, STK24P1, RP11-524L6.2, ANP32BP3, COX20P2, HSPA1L, SNRPCP8, RP11-54O7.10, RP5-1158E12.2, RP11-30M20.1, PHOX2A, EIF5P1, RP11-1012A1.7, RANP3, TMPOP2, HNRNPA3P15, RAP1AP, AC010492.2, HNRNPA3P1, RP11-386M24.4,
PAQR9, AC005077.7, RP11-438L7.3, TREML2, CTC-512J14.7, HMGB3P1, ZNF625, PGK1P2, AC079305.5, ARL2BPP2, RP11-549B18.3, INTS4P2, NPM1P6, AC006116.22, COP1P1, RP3-432I18.1, ATP5F1AP7, HNRNPA1P46, CTD-2122P11.1, KRT8P24, RP11-110J1.2, CTC-448F2.3, RP11-434I12.5, PPP2R2DP1, RPL7L1P12,
RP11-1217F2.1, YWHAEP5, DPH3P1, PTBP1P, RP11-440K22.1, HNRNPA3P2, CTD-2200P10.1, CTA-714B7.4, AC004920.2, TCP1P1, C1QL3, CTD-2269E23.2, CHCHD3P1, SNX6P1, PA2G4P1, BIRC8, AC000077.2, NACA3P, RP11-322A17.1, PAICSP2, CLUHP6, RP5-1041C10.3, RP11-342M1.7, SUCLG2P2, BMPR1AP1,
PTMAP2, GOT2P3, RP11-543B16.2, RP5-836E8.1, ARL6IP1P1, NDUFAF4P1, CYCSP48, GOLM2P1, TIMM8AP1, AC091304.1, CTD-2031P19.4, RPL41P5, BTF3P7, ATP6V1E1P1, YWHABP1, RPL7P57, RP11-1O7.1, EEF1A1P17, UBBP4, ANP32AP1, VEZF1P1, HNRNPA1P43, PMPCAP1, SLC9A3P1, HSPE1P2,
TNPO1P3, NUTF2P6, RP11-161H23.10, RP11-313E4.1, RP11-438O11.1, RP11-286H14.4, RPL3P2, RP11-1109M24.7, RP11-388B24.4, VDAC1P10, PSAPL1, RP11-471J7.1, EIF3LP3, AC009263.2, HMGN2P22, RP1-144F13.4, RP4-791C19.1, HSP90AB7P, RPL7AP60, RP11-265B8.5, RP11-490K7.1, RPL34P33, CCT5P2, RP11-28P17.3, AC091654.7,
IGLON5, PTMAP8, ACTR3P3, EIF3EP1, POTEJ, VDAC1P2, RP11-395B20.2, FTH1P2, RP11-137N23.1, TECRP2, RP11-407P2.1, AC026271.5, CHCHD3P3, HNRNPA1P18, CTAGE1, LA16C-360H6.2, CDV3P1, CBX3P5, KRT8P10, SMAP1, RP11-23F23.3, CTB-52I2.4, RP11-411B10.8, PLA2G7, RP4-724P12.1,
AHCYP7, RP11-423F24.3, ST13P18, OR7E162P, TMEM35A, AC007238.1, RP11-129H15.4, RPL19P14, RP11-329A14.2, RP11-6F2.3, RPS4XP21, NUCKS1P1, ISCA1P1, CYCSP29, GTF2IP9, HMGN2P40, B3GNT2P1, TMEM229A, RP11-451J24.1, RP4-580O19.2, PSMC1P8, RP1-146I3.1, RP11-32B5.1, PABPC1P10, RP1-319M7.2,
ACTBL2, FCF1P4, GPX6, DHX9P1, HSPD1P8, AC006026.9, EEF1A1P7, KCNA4, NUS1P1, CACNG2, AC004899.3, RP1-136J15.5, SMIM21, PPP1R12BP1, MRM3P2, RPL7AP38, UBE2HP1, RP11-356M20.1, RP11-796L2.1, RP11-51L5.5, UBA52P5, RPSAP31, RPL4P4, CTD-2538A21.1, C1DP2,
WDR82P2, XXBAC-B444P24.10, SERPINH1P1, MTRNR2L13, AC099535.4, RP3-467N11.2, HNRNPKP1, UBBP1, CTAGE11P, HSPA8P14, ALDH7A1P3, CTC-398G3.2, BTF3L4P3, RPS17P2, RP11-804H8.5, RP11-567G24.1, RAP1BP1, COX6CP16, ATP5PBP7, NDUFB5P1, RP11-640N20.9, AC016716.1, AC114755.4, MDH1, GAPDHP51
